Organism: Danio rerio
Source: Gene Ontology annotations
Aspect: molecular function
Evidence codes: IEA electronic annotation

Genes annotated directly (1):
- tdg.2 (thymine DNA glycosylase, tandem duplicate 2): enables, IEA

Further genes annotated to more specific terms (1):
- mutyh (mutY DNA glycosylase)

GO term: mismatch base pair DNA N-glycosylase activity
Catalysis of the removal of single bases present in mismatches by the cleavage the N-C1' glycosidic bond between the target damaged DNA base and the deoxyribose sugar. The reaction releases a free base and leaves an apurinic/apyrimidinic (AP) site.
Identifier: GO:0000700
Parent terms: is a DNA N-glycosylase activity
Child terms with annotated genes: purine-specific mismatch base pair DNA N-glycosylase activity (1); pyrimidine-specific mismatch base pair DNA N-glycosylase activity (1)
